mitotic cytokinesis
Canis lupus familiaris, Gene Ontology annotations

A cell cycle process that results in the division of the cytoplasm of a cell after mitosis, resulting in the separation of the original cell into two daughter cells.

Identifier: GO:0000281
Synonyms: cytokinesis after mitosis
Parent terms: is a cytoskeleton-dependent cytokinesis; is a mitotic cell cycle process
Child terms with annotated genes: mitotic cytokinetic process (21)
Aspect: biological process
Evidence codes: IBA biological aspect of ancestor; IEA electronic annotation; ISS sequence or structural similarity

Genes annotated directly (2):
- BIRC5 (baculoviral IAP repeat containing 5): involved in, ISS; IBA
- UNC119 (unc-119 lipid binding chaperone): involved in, IBA; IEA; ISS

Genes annotated directly: involved in, IEA (22):
- RAB35 (RAB35, member RAS oncogene family)
- ANK3 (ankyrin 3)
- SPAST (spastin)
- RHOB (ras homolog family member B)
- KIF20A (kinesin family member 20A)
- CUL7 (cullin 7)
- KIF4A (kinesin family member 4A)
- SNX18 (sorting nexin 18)
- CENPA (centromere protein A)
- ROCK2 (Rho associated coiled-coil containing protein kinase 2)
- LZTS2 (leucine zipper tumor suppressor 2)
- SNX33 (sorting nexin 33)
- PLK1 (polo like kinase 1)
- CEP55 (centrosomal protein 55)
- EFHC1 (EF-hand domain containing 1)
- MAP9 (microtubule associated protein 9)
- ZFYVE26 (zinc finger FYVE-type containing 26)
- CIT (citron rho-interacting serine/threonine kinase)
- MYH10 (myosin heavy chain 10)
- MITD1 (microtubule interacting and trafficking domain containing 1)
- ARL3 (ADP ribosylation factor like GTPase 3)
- SNX9 (sorting nexin 9)

Genes annotated directly: involved in, IBA (7):
LOC102153978, A0A8I3RZD0, AFMID, LOC102154266, A0A8I3NVG1, A0A8I3PSU8, A0A8I3PC87

Genes annotated directly: involved in, IBA; IEA (10):
RTKN, INCENP, ANLN, ECT2, JTB, RACGAP1, MYH14, ROCK1, PDCD6IP, RHOC

Genes annotated directly: involved in, IEA; IBA (4):
- A0A8I3S0P2
- LOC100683373 (nucleolar and spindle-associated protein 1-like)
- LOC119868166 (nucleolar and spindle-associated protein 1-like)
- LOC119864915 (nucleolar and spindle-associated protein 1-like)

Further genes annotated to more specific terms (17):
CHMP1A, CHMP2A, CHMP2B, CHMP3, CHMP4A, CHMP4C, CHMP7, CNTROB, IQGAP1, IQGAP2, IQGAP3, IST1, KLHDC8B, MTMR3, MTMR4, RHOA, VPS4A
